# congenital myasthenic syndrome 3C

Organism: Rattus norvegicus
Source: Rat Genome Database disease ontology annotations
Evidence codes: ISO sequence orthology

A congenital myasthenic syndrome characterized by autosomal recessive inheritance of postsynaptic neuromuscular junction defects, low amplitude of the miniature endplate potential and current, and early-onset muscle weakness that has material basis in compound heterozygous mutation in the CHRND gene on chromosome 2q37.

Genes annotated directly (1):
- Chrnd (cholinergic receptor nicotinic delta subunit): ISO from OMIM; ISO from ClinVar PMID:11435464

Identifier: DOID:0110664
Synonyms: CMS3C; congenital myasthenic syndrome 3C associated with acetylcholine receptor deficiency
Parent terms: is a autosomal recessive disease; is a congenital myasthenic syndrome
